Gene set: regulation of anoikis
Species: Homo sapiens
Database: Harmonizome dataset GO Biological Process Annotations 2015
Description: Any process that modulates the frequency, rate or extent of anoikis. (Gene Ontology, GO_2000209)
Link: http://amigo.geneontology.org/amigo/term/GO:2000209
Set type: biological process

Genes (19):
SRC, MCL1, PTK2, PDK4, TLE1, BCL2, ITGA5, ITGB1, BRMS1, PIK3CA, NOTCH1, ANKRD13C, MYBBP1A, SNAI2, TLE5, PTRH2, NTRK2, CAV1, CEACAM5
